lipid transport
Arabidopsis thaliana, Gene Ontology annotations

The directed movement of lipids into, out of or within a cell, or between cells, by means of some agent such as a transporter or pore. Lipids are compounds soluble in an organic solvent but not, or sparingly, in an aqueous solvent.

Identifier: GO:0006869
Parent terms: is a transport; part of lipid localization
Child terms with annotated genes: fatty acid transport (18); phospholipid transport (33); sterol transport (14); intracellular lipid transport (15); acylglycerol transport (3); lipid translocation (22); ceramide transport (5); isoprenoid transport (8); intermembrane lipid transfer (29)
Aspect: biological process
Evidence codes: IBA biological aspect of ancestor; IDA direct assay; IEA electronic annotation; IMP mutant phenotype; ISS sequence or structural similarity; TAS traceable author statement

Genes annotated directly (13):
- ABCI13 (non-intrinsic ABC protein 11): acts upstream of or within, IMP PMID:17938172 | involved in, IBA
- ABCI14 (trigalactosyldiacylglycerol 1): acts upstream of or within, IMP PMID:12743031
- ABCI15 (trigalactosyldiacylglycerol2): acts upstream of or within, IMP PMID:16818883
- ACBP1 (acyl-CoA binding protein 1): acts upstream of or within, TAS PMID:10363372 | involved in, IEA
- ACBP2 (acyl-CoA binding protein 2): acts upstream of or within, TAS PMID:12650615 | involved in, IEA
- ACBP4 (acyl-CoA binding protein 4): acts upstream of or within, IDA PMID:15604682 | involved in, IBA; IEA
- ACBP5 (acyl-CoA binding protein 5): acts upstream of or within, IDA PMID:15604682 | involved in, IBA; IEA
- ACBP6 (acyl-CoA-binding protein 6): acts upstream of or within, IDA PMID:8660683 | involved in, IEA
- DGD1 (UDP-Glycosyltransferase superfamily protein): acts upstream of or within, TAS PMID:10381884
- LP1 (lipid transfer protein 1): acts upstream of or within, TAS PMID:15757661; TAS PMID:8029357 | involved in, IEA
- LTP4 (lipid transfer protein 4): acts upstream of or within, TAS PMID:10940464 | involved in, IEA
- LTPG1 (glycosylphosphatidylinositol-anchored lipid protein transfer 1): acts upstream of or within, IMP PMID:19321705 | involved in, IMP PMID:19366900
- LTPG2 (Bifunctional inhibitor/lipid-transfer protein/seed storage 2S albumin superfamily protein): involved in, ISS

Genes annotated directly: involved in, IEA (44):
AT5G38180 A7 LTP3 AT5G38160 LTP6 AT5G38170 AT1G73780 AT1G43666 AT2G48130 XYP1 AT1G43667 AT5G59330 AT4G33355 AT2G18370 AT3G29152 AT5G01870 AT1G64235 AT3G57310 AT1G66850 AT5G44265 AT2G37870 AT4G08670 LTP12 AT1G43665 AT2G44290
AT5G09370 LTP5 AT2G15325 AT3G22600 AT1G36150 AT1G48750 AT2G14846 AT2G44300 AT5G62065 LTP AT5G38195 AT4G14815 AT1G07747 AT5G38197 ACBP3 LTP2 XYP2 AT3G18280 AT4G12825

Genes annotated directly: involved in, IBA (12):
ABCA1, ABCA10, ABCA11, ABCA12, ABCA2, ABCA3, ABCA4, ABCA5, ABCA6, ABCA7, ABCA8, ABCA9

Further genes annotated to more specific terms (93):
- ABCD1 (peroxisomal ABC transporter 1)
- ABCG11 (white-brown complex-like protein)
- ABCG25 (ATP-binding cassette family G25)
- ABCG30 (pleiotropic drug resistance 2)
- ABCG31 (pleiotropic drug resistance 3)
- ABCG40 (pleiotropic drug resistance 12)
- ACA.l (autoinhibited Ca2+/ATPase II)
- ACD11 (Glycolipid transfer protein (GLTP) family protein)
- ALA1 (aminophospholipid ATPase 1)
- ALA2 (aminophospholipid ATPase 2)
- ALA3 (aminophospholipid ATPase 3)
- ALIS1 (ALA-interacting subunit 1)
- ALIS5 (ALA-interacting subunit 5)
- APG9 (autophagy 9 (APG9))
- ARV1 (ARV1 family protein)
- ARV2 (Arv1-like protein)
- AT1G16360 (LEM3 (ligand-effect modulator 3) family protein / CDC50 family protein)
- AT1G17500 (ATPase E1-E2 type family protein / haloacid dehalogenase-like hydrolase family protein)
- AT1G19650 (Sec14p-like phosphatidylinositol transfer family protein)
- AT1G22180 (Sec14p-like phosphatidylinositol transfer family protein)
- AT1G26130 (ATPase E1-E2 type family protein / haloacid dehalogenase-like hydrolase family protein)
- AT1G27695 (glycine-rich protein)
- AT1G33265 (Transmembrane proteins 14C)
- AT1G42470 (Patched family protein)
- AT1G45015 (MD-2-related lipid recognition domain-containing protein)
- AT1G50740 (Transmembrane proteins 14C)
- AT1G54280 (ATPase E1-E2 type family protein / haloacid dehalogenase-like hydrolase family protein)
- AT1G54320 (LEM3 (ligand-effect modulator 3) family protein / CDC50 family protein)
- AT1G55690 (Sec14p-like phosphatidylinositol transfer family protein)
- AT1G68710 (ATPase E1-E2 type family protein / haloacid dehalogenase-like hydrolase family protein)
- AT1G72700 (ATPase E1-E2 type family protein / haloacid dehalogenase-like hydrolase family protein)
- AT1G75170 (Sec14p-like phosphatidylinositol transfer family protein)
- AT1G75370 (Sec14p-like phosphatidylinositol transfer family protein)
- AT2G04940 (scramblase-like protein)
- AT2G16005 (MD-2-related lipid recognition domain-containing protein)
- AT2G16380 (Sec14p-like phosphatidylinositol transfer family protein)
- AT2G18180 (Sec14p-like phosphatidylinositol transfer family protein)
- AT2G21520 (Sec14p-like phosphatidylinositol transfer family protein)
- AT2G26240 (Transmembrane proteins 14C)
- AT2G26370 (MD-2-related lipid recognition domain-containing protein)
- AT2G38550 (Transmembrane proteins 14C)
- AT2G44640 (TRIGALACTOSYLDIACYLGLYCEROL-like protein)
- AT3G11780 (MD-2-related lipid recognition domain-containing protein / ML domain-containing protein)
- AT3G13900 (ATPase E1-E2 type family protein / haloacid dehalogenase-like hydrolase family protein)
- AT3G20510 (Transmembrane proteins 14C)
- AT3G24840 (Sec14p-like phosphatidylinositol transfer family protein)
- AT3G25610 (ATPase E1-E2 type family protein / haloacid dehalogenase-like hydrolase family protein)
- AT3G27870 (ATPase E1-E2 type family protein / haloacid dehalogenase-like hydrolase family protein)
- AT3G43520 (Transmembrane proteins 14C)
- AT3G44100 (MD-2-related lipid recognition domain-containing protein)
- AT3G50380 (vacuolar protein sorting-associated protein, putative (DUF1162))
- AT3G57280 (Transmembrane proteins 14C)
- AT3G61680 (alpha/beta-Hydrolases superfamily protein)
- AT4G08690 (Sec14p-like phosphatidylinositol transfer family protein)
- AT4G17140 (pleckstrin homology (PH) domain-containing protein)
- AT4G29070 (Phospholipase A2 family protein)
- AT4G36640 (Sec14p-like phosphatidylinositol transfer family protein)
- AT4G38350 (Patched family protein)
- AT4G39170 (Sec14p-like phosphatidylinositol transfer family protein)
- AT4G39670 (Glycolipid transfer protein (GLTP) family protein)
- AT5G05710 (Pleckstrin homology (PH) domain superfamily protein)
- AT5G06480 (Immunoglobulin E-set superfamily protein)
- AT5G13070 (MSF1-like family protein)
- AT5G16210 (HEAT repeat-containing protein)
- AT5G23820 (MD-2-related lipid recognition domain-containing protein)
- AT5G23830 (MD-2-related lipid recognition domain-containing protein)
- AT5G23840 (MD-2-related lipid recognition domain-containing protein)
- AT5G24740 (vacuolar protein sorting-associated protein, putative (DUF1162))
- AT5G46150 (LEM3 (ligand-effect modulator 3) family protein / CDC50 family protein)
- AT5G47510 (Sec14p-like phosphatidylinositol transfer family protein)
- AT5G52050 (MATE efflux family protein)
- AT5G56160 (Sec14p-like phosphatidylinositol transfer family protein)
- AT5G63060 (Sec14p-like phosphatidylinositol transfer family protein)
- COW1 (Sec14p-like phosphatidylinositol transfer family protein)
- GLTP1 (glycolipid transfer protein 1)
- GLTP2 (glycolipid transfer protein 2)
- GLTP3 (Glycolipid transfer protein (GLTP) family protein)
- KMS1 (SNARE associated Golgi protein family)
- KMS2 (vacuole membrane-like protein)
- NRT1:2 (nitrate transporter 1:2)
- PDE320 (pigment defective 320)
- PH1 (pleckstrin homologue 1)
- PLA2-ALPHA (Phospholipase A2 family protein)
- PLA2-BETA (phospholipase A2-beta)
- PLA2-DELTA (Phospholipase A2 family protein)
- PLA2-GAMMA (Phospholipase A2 family protein)
- SCP2 (sterol carrier protein 2)
- SEC14 (Sec14p-like phosphatidylinositol transfer family protein)
- SFH12 (SEC14-like 12)
- SFH3 (SEC14-like 3)
- SWEET13 (Nodulin MtN3 family protein)
- SWEET14 (Nodulin MtN3 family protein)
- TET8 (tetraspanin8)
